Organism: Homo sapiens
Source: miEAA, miRPathDB GO Biological process mature

microRNAs (8):
- hsa-miR-22-3p
- hsa-miR-34a-3p
- hsa-miR-126-3p
- hsa-miR-10b-5p
- hsa-miR-3678-5p
- hsa-miR-342-5p
- hsa-miR-422a
- hsa-miR-27a-5p

microRNA set: regulation of cellular ketone metabolic process
